Organism: Mus musculus
Source: Alliance of Genome Resources curated wild-type expression
Aspect: anatomical structure

Genes expressed here (1):
- Myh11 (myosin, heavy polypeptide 11, smooth muscle): (TS28, RNA in situ)

Structure: muscle layer of rest of oviduct
Identifier: EMAPA:30049
Parent terms: part of rest of oviduct
